positive regulation of fibroblast proliferation
Homo sapiens, miEAA, miRPathDB GO Biological process mature

microRNAs (37):
- hsa-miR-200b-3p
- hsa-miR-574-3p
- hsa-miR-203a-3p
- hsa-miR-218-5p
- hsa-miR-22-3p
- hsa-miR-34b-5p
- hsa-miR-193b-3p
- hsa-miR-200a-3p
- hsa-miR-429
- hsa-miR-29b-3p
- hsa-miR-34c-5p
- hsa-miR-212-3p
- hsa-miR-506-3p
- hsa-miR-146a-5p
- hsa-miR-216b-5p
- hsa-miR-133b
- hsa-miR-1-5p
- hsa-miR-200c-3p
- hsa-miR-34a-5p
- hsa-miR-148a-3p
- hsa-miR-21-5p
- hsa-miR-24-3p
- hsa-miR-145-5p
- hsa-miR-26a-5p
- hsa-miR-130b-3p
- hsa-miR-184
- hsa-miR-133a-3p
- hsa-miR-132-3p
- hsa-miR-451a
- hsa-miR-130a-3p
- hsa-miR-203a-5p
- hsa-miR-494-3p
- hsa-miR-487b-3p
- hsa-miR-29a-3p
- hsa-miR-29c-3p
- hsa-miR-152-3p
- hsa-miR-135a-5p
